# GOMF_PHOSPHOLIPASE_ACTIVITY

Organism: Mus musculus
Source: MSigDB 2026.2.Mm, GO molecular function

phospholipase activity

Members (105):
Abhd12 Abhd12b Abhd16a Abhd16b Abhd3 Abhd4 Abhd5 Abhd6 Abhd8 Aspg Ccl5 Ccr1 Ccr1l1 Cel Ddhd1 Ddhd2 Enpp2 Enpp7 Gde1 Gdpd1 Gdpd2 Gdpd3 Gdpd4 Gdpd5 Gpld1
Hmox1 Lcat Lipc Lipg Liph Lipi Lpl Lypla1 Lypla2 Napepld Oc90 Pgap6 Phospho1 Pitpnm3 Pla1a Pla2g10 Pla2g12a Pla2g12b Pla2g15 Pla2g1b Pla2g2c Pla2g2d Pla2g2e Pla2g2f Pla2g3
Pla2g4a Pla2g4b Pla2g4c Pla2g4d Pla2g4e Pla2g4f Pla2g5 Pla2g6 Pla2g7 Plaat1 Plaat3 Plaat5 Plb1 Plbd1 Plbd2 Plcb1 Plcb2 Plcb3 Plcb4 Plcd1 Plcd3 Plcd4 Plce1 Plcg1 Plcg2
Plch1 Plch2 Plcl1 Plcl2 Plcz1 Pld1 Pld2 Pld3 Pld4 Pld6 Pnlip Pnliprp1 Pnliprp2 Pnpla2 Pnpla3 Pnpla6 Pnpla7 Pnpla8 Prdx6 Prdx6b Proca1 Sec23ip Sgms1 Sgms2 Smpd1
Smpd2 Smpd3 Smpd4 Smpd5 Smpdl3b

Exact source: GO:0120569
